# Sertoli cells, Gonad

Organism: Gallus gallus
Source: singleCellBase
Tissue: Gonad

Markers, PMID 32268081 (4):
- AMH (anti-Mullerian hormone)
- DMRT1 (doublesex and mab-3 related transcription factor 1)
- HEMGN (hemogen)
- SOX9 (SRY-box 9)

Papers: Insights into Gonadal Sex Differentiation Provided by Single-Cell Transcriptomics in the Chicken Embryo
